receptor localization to non-motile cilium
Caenorhabditis elegans, Gene Ontology annotations

A process in which a receptor is transported to, or maintained in, a location within a non-motile cilium.

Identifier: GO:0097500
Parent terms: is a protein localization to non-motile cilium; is a protein localization to ciliary membrane
Aspect: biological process
Evidence codes: IBA biological aspect of ancestor; IMP mutant phenotype

Genes annotated directly (9):
- arl-13 (ADP-ribosylation factor-like protein 13B): involved in, IMP (occurs in ASK) PMID:24646679; IBA
- daf-10 (Intraflagellar transport protein 122 homolog): involved in, IMP (has input str-44; occurs in AWB; has input str-163; occurs in AWB; has input srbc-64) PMID:24646679
- daf-25 (Dauer abnormal formation protein 25): involved in, IMP (occurs in AWB; occurs in ASK) PMID:24646679
- dct-14 (DAF-16/FOXO Controlled, germline Tumor affecting): involved in, IBA
- K07C11.10 (BBSome-interacting protein 1): involved in, IBA
- mks-5 (Protein fantom): involved in, IMP (has input str-44; occurs in AWB; has input str-163; occurs in AWB) PMID:24646679
- odr-4 (Odorant response abnormal protein 4): involved in, IMP (has input str-44; occurs in AWB) PMID:24646679
- tub-1 (Tubby protein homolog 1): involved in, IMP (has input str-44; occurs in AWB; has input str-163; occurs in AWB) PMID:24646679
- unc-101 (AP-1 complex subunit mu-1-I;MHD domain-containing protein): involved in, IMP (has input srbc-64; occurs in ASK) PMID:24646679; IMP (has input str-44; occurs in AWB) PMID:24646679
